# allantoicase activity

Organism: Mus musculus
Source: Gene Ontology annotations
Aspect: molecular function
Evidence codes: IDA direct assay; IEA electronic annotation

Catalysis of the reaction: allantoate + H2O = (S)-ureidoglycolate + urea.

Genes annotated directly (1):
- Allc (allantoicase): enables, IDA PMID:11852104; IEA

Identifier: GO:0004037
Synonyms: allantoine amidinohydrolase activity
Parent terms: is a hydrolase activity, acting on carbon-nitrogen (but not peptide) bonds, in linear amidines
